Golgi-associated vesicle membrane
Drosophila melanogaster, Gene Ontology annotations

The lipid bilayer surrounding a vesicle associated with the Golgi apparatus.

Identifier: GO:0030660
Parent terms: is a cytoplasmic vesicle membrane; is a bounding membrane of organelle; part of Golgi-associated vesicle
Child terms with annotated genes: trans-Golgi network transport vesicle membrane (11); COPI-coated vesicle membrane (9)
Aspect: cellular component
Evidence codes: IBA biological aspect of ancestor

Genes annotated directly (1):
- SppL (Signal peptide peptidase-like): is active in, IBA

Further genes annotated to more specific terms (20):
Afti, alphaCOP, AP-1-2beta, AP-1gamma, AP-1mu, AP-1sigma, AP-2alpha, AP-2mu, AP-2sigma, Arf1, beta'COP, betaCOP, CG5946, Chc, Clc, deltaCOP, epsilonCOP, gammaCOP, VAChT, zetaCOP
